hsa-miR-2467-5p
Homo sapiens, Harmonizome dataset TargetScan Predicted Conserved microRNA Targets

Link: http://www.targetscan.org/cgi-bin/targetscan/vert_70/targetscan.cgi?mirg=hsa-miR-2467-5p
Set type: microRNA
Association: target gene-microRNA associations predicted using conserved miRNA seed sequences
Measurement: association by computational motif search

Genes (236):
OGT RRAS STRADB DVL3 GNG3 SECISBP2 GALNT4 PIGS ATAT1 GRIA3 FAABTP POC1B-GALNT4 OSGIN2 PGS1 PLXNA4 GRK5 TTC9C EARS2 PPP3R1 SLC6A6 ATP1B2 DHX33 EBI3 KIAA1191 UBE2I
GPR155 CCNF SLC12A6 RBM41 HIF1AN BRWD1 DDN FNDC3A IL10RA YWHAH-AS1 NXF1 DIPK2B PHF23 HOXB6 SLC36A1 CHI3L1 TRPM6 CNTD1 DHCR7 PSD2 ACVR2B RICTOR FNDC4 KLHDC3 OPALIN
CCSER2 SCN4A CNTNAP1 HRH1 TPCN1 MED31 RETSAT PLEKHO2 SLC26A9 TWF1 KLF6 SETD1A CTNS MIP TIGAR TNFRSF12A CD40LG SMARCD1 UBQLN1 IFFO2 TNRC6B TMEM233 OSBP TSR1 SDK2
IL1A LPIN3 CLDN11 LCOR PSAPL1 LINGO4 ANP32E YBX2 ELAVL2 KRT80 TSHZ1 KLF15 HIC2 MED20 UBE2Q1 NR1D1 PRKAB2 TSC22D3 FCGRT IQGAP1 PXMP4 STYX PAPPA HOXC4 HCN4
WSB2 FUT4 GNG2 SSC4D EPN1 PDK3 SRRM4 SLC19A2 B3GNT1 ZBTB24 KPNA3 H2AX DCTD TNPO1 KATNB1 MAZ ORMDL3 MEX3A KCNA6 TENT5C STING1 MGST3 TMBIM6 CROT STX5
EMP2 BAIAP2 DPYSL3 AFF1 ARMC8 PARP11 MON1A LARP1 FIZ1 OXNAD1 RMND5B VEGFA GGT7 SNX30 VTA1 CHKB VANGL1 KIF3B DLGAP2 DBP MIB1 USP47 KCNK3 CCDC9B STARD10
FXR2 GABBR2 CXCR2 BLCAP MPZ CTDNEP1 STAC2 TPD52L2 MBD6 CACNA1C ZBTB39 KCNJ10 TRPS1 ACTG1 PRUNE1 CMTM4 RASL10B AKAP12 AAK1 RAB8B KCNS1 ICA1L DPF2 DAG1 EVI5L
ERLIN2 VAX1 ZMIZ1 INPP5A SEMA6C RBM4 SYT2 SSH2 UTP25 NPAS3 SCRT2 FNBP1 CRTAP SLC38A1 TTBK1 ZER1 POU3F1 SYT7 GRIA1 SV2A SLC46A1 FBXO32 PACS1 TEX19 CALM3
GNAI2 RLIM FBXO45 TMEM151B TMEM120B CBLN3 OLFML2A INSR CANX NMNAT2 C17orf75 DIAPH1 ZBTB41 RIMKLA ZCCHC14 NAV1 RAB22A CADM2 SETD1B NALF2 CUX1 GFRA1 THRB ANKRD12 FAM199X
TNKS PLEKHM3 ITPRIPL2 C6orf89 PPM1H ONECUT2 PRICKLE2 RORA GPR173 ATXN7L3B ARRB1
